Organism: Homo sapiens
Source: Harmonizome dataset DGIdb Drug Targets 2026
Set type: drug
Association: protein-drug associations by data aggregation and curation
Measurement: association by data aggregation

Genes (20):
- ALOX12 (arachidonate 12-lipoxygenase, 12S type)
- HBB (hemoglobin subunit beta)
- TDP1 (tyrosyl-DNA phosphodiesterase 1)
- ALOX15B (arachidonate 15-lipoxygenase type B)
- RORC (RAR related orphan receptor C)
- KAT2A (lysine acetyltransferase 2A)
- HTT (huntingtin)
- ALOX15 (arachidonate 15-lipoxygenase)
- MAPK1 (mitogen-activated protein kinase 1)
- USP1 (ubiquitin specific peptidase 1)
- HPGD (15-hydroxyprostaglandin dehydrogenase)
- ESR1 (estrogen receptor 1)
- ALDH1A1 (aldehyde dehydrogenase 1 family member A1)
- HSD17B10 (hydroxysteroid 17-beta dehydrogenase 10)
- TP53 (tumor protein p53)
- VDR (vitamin D receptor)
- NFE2L2 (NFE2 like bZIP transcription factor 2)
- EHMT2 (euchromatic histone lysine methyltransferase 2)
- CYP3A4 (cytochrome P450 family 3 subfamily A member 4)
- AR (androgen receptor)

Gene list: MERCURIC CHLORIDE
Link: https://dgidb.org/results?searchType=drug&searchTerms=MERCURIC CHLORIDE
